vacuolar morphology: abnormal (fludioxonil)
Saccharomyces cerevisiae S288C, Saccharomyces Genome Database phenotype annotations

Parent terms: is a vacuolar morphology: abnormal

Genes whose perturbation gives this phenotype (1):
- SSD1 (mRNA-binding translational repressor SSD1): null, classical genetics, extensive, fludioxonil-induced vacuolar fragmentation observed in wt cells is absent in the null mut PMID:39218413
